Organism: Danio rerio
Source: Alliance of Genome Resources disease annotations
Evidence codes: IEA electronic annotation

Associated genes (1):
- dbt (dihydrolipoamide branched chain transacylase E2): implicated via orthology, IEA based on DBT (Hsa), Dbt (Mmu)

Disease: maple syrup urine disease type II
A maple syrup urine disease that has material basis in homozygous or compound heterozygous mutation in the DBT gene, which encodes a subunit of the branched-chain alpha-keto acid dehydrogenase complex (BCKDC), on chromosome 1p21.
Identifier: DOID:0061207
Synonyms: DBT-RELATED DISORDER; Intermediate Maple Syrup Urine Disease Type 2; Maple Syrup Urine Disease, Type 2; MSUD2
Parent terms: is a autosomal recessive disease; is a maple syrup urine disease
